Disease: Idiopathic Generalized Epilepsy 18
Species: Homo sapiens
Database: Rat Genome Database disease ontology annotations
Identifier: DOID:9002486
Synonyms: EIG18
Parent terms: is a Idiopathic Generalized Epilepsy
Evidence codes: IAGP association of genotype and phenotype

Genes annotated directly (1):
- HCN4 (hyperpolarization activated cyclic nucleotide gated potassium channel 4): IAGP from OMIM; IAGP from ClinVar PMID:23623143; IAGP from ClinVar PMID:25741868; 1 more
